Transcription factor: NR4A1 (nuclear receptor subfamily 4 group A member 1)
Species: Homo sapiens
Database: ChEA3 tissue library, pancreas
Content: genes co-expressed with the factor in samples of this tissue

Co-expressed genes (300):
KIF12, PTH1R, EGR3, PPP2R3B, HDAC6, IER2, SLC5A9, IL11RA, SLC25A29, NFATC4, UVSSA, PER1, SHC2, PI4KAP2, DOCK6, ZSWIM8, TSPOAP1, EGR2, KCNH8, FAM193B, ACAP3, RGS11, GFRA3, ATG16L2, BTG2,
PLA2G6, AKAP17A, OBSL1, CDKN1C, CRTC1, TNS2, RRP7BP, GRIPAP1, TP53I13, RGL3, NISCH, MPPED1, PLXNB1, LMBR1L, TTLL3, ZNF692, GABBR1, CHRD, SIDT2, CFAP410, ADAMTS13, COL27A1, MICAL1, WSB1, SPPL2B,
CROCC, MIB2, DOT1L, PBXIP1, UBALD1, AKAP8L, SGSM3, THBS3, CPZ, ADAMTS10, FTCD, TMEM74B, CHKB-CPT1B, DNAH1, CYP2D7, AC023274.6, NEIL1, SGSM2, IFT140, CPT1B, MMP23B, INPP5E, EGR1, FOSB, KCNH6,
RP5-1187M17.10, TLE2, SNED1, TRIM3, ARX, LRSAM1, MMP19, TTLL6, WDR13, FHIP2B, POU6F1, MINK1, PPP6R2, TTLL10, CRIPAK, CACNB1, MAN2C1, MAST2, ZNF513, C2CD4C, KRTAP5-9, TBC1D3L, MAPK8IP3, MLLT6, MNT,
ARFGAP1, NPAS4, SRRM2, ULK3, LZTR1, CIAO3, EXD3, TPCN1, ZNF444, WASH6P, CRISP2, WASH2P, ATN1, GGA1, SEMA6C, CCDC120, DENND6B, PCBP4, ZBTB48, EBF4, AEBP1, FGFR3, HIP1R, KDM4B, NCKAP5L,
HIF3A, LENG8, CDK9, WASH3P, EPOR, PNPLA7, MROH7-TTC4, SCNN1D, ARHGAP33, PIDD1, MUM1, PKD1P5, OTUD5, DENND4B, WNT6, MYL5, ANO8, FCHSD1, MZF1, TRIM46, FBRSL1, PICK1, NBEAL2, ULK1, DRC4,
PKD1, INTS11, RALGDS, APBB3, TFAP2B, MATCAP1, INTS3, RP11-206L10.2, MTND4P12, TBC1D17, AMT, CCDC57, CERCAM, SH3GLB2, CALCOCO1, NPIPA7, PRPF40B, SELENOO, KAT2A, MAMDC4, CHKB, NPIPB3, RBM5, KMT5C, PROC,
WASHC1, CDK10, SLC17A9, TECPR1, LZTS2, NPEPL1, MLXIPL, CSN1S1, GOLGA8A, TUBGCP6, CXXC1, USP20, ARRDC1, HDAC10, MTMR9LP, AP1G2, WASH7P, STK36, LPIN3, CARTPT, ARHGEF16, TSC2, SLC49A3, LDHAL6EP, PILRB,
GALT, PLK3, TMEM63A, SNRNP70, OR2S1P, ACCS, ECHDC2, SIN3B, ENTPD2, AGAP9, TESK1, PRRT2, EFEMP2, CAMSAP3, HEXD, RP11-140K17.2, ACADVL, L3MBTL1, RAB11FIP3, IDUA, CCDC24, MYO15B, HID1, SZT2, RP5-966M1.6,
MED24, HCN3, GRAMD1A, FO538757.1, DNM1, TOP3B, JUN, RBM6, ZNF775, SSPOP, CAMTA2, RGL2, ZNF316, LCAT, FAM156B, NUMBL, HS3ST4, MST1P2, PTOV1, NOXA1, ZFP36, MIGA2, WDR6, SETD5, RP11-274B21.3,
PFKL, AHSA2P, RP11-374I15.1, PACS2, KDM6B, DPH1, AGAP6, POFUT2, ARHGEF17, RABL2A, LRP1, LUC7L, NKD2, MYO7A, MXD4, EME2, AGAP3, RP11-231C14.4, NPDC1, RASA4CP, BOC, MAU2, ACE, ZNF862, KMT2B,
CLASRP, NR4A2, CLSTN3, CNKSR1, TMEM259, PCED1A, CRACR2B, TRMU, GIPR, TNFRSF14, MAP3K6, RPRM, ATG4B, LRRC75B, CABIN1, FGF11, PGGHG, CYP2C9, D2HGDH, PPFIA4, MTATP6P1, CACNB3, LPAR2, TMEM190, JMJD7-PLA2G4B
